Atg12 conjugating enzyme activity
Drosophila melanogaster, Gene Ontology annotations

Isoenergetic transfer of Atg12 from one protein to another via the reaction X-Atg12 + Y = Y-Atg12 + X, where both the X-Atg12 and Y-Atg12 linkages are thioester bonds between the C-terminal amino acid of Atg12 and a sulfhydryl side group of a cysteine residue.

Identifier: GO:0061651
Parent terms: is a Atg12 transferase activity; is a ubiquitin-like protein conjugating enzyme activity
Aspect: molecular function
Evidence codes: ISS sequence or structural similarity

Genes annotated directly (1):
- Atg10 (Autophagy-related 10): enables, ISS
